# increased circulating creatinine level

Organism: Mus musculus (genes given as human orthologs)
Source: Harmonizome dataset MPO Gene-Phenotype Associations
Set type: phenotype
Association: gene-phenotype associations from phenotyping studies of knockout mice
Measurement: association by various assays depending on phenotype

greater than the normal blood concentration of this product of creatine catabolism; abnormal levels indicative of renal dysfunction (Mammalian Phenotype Ontology, MP_0005553)

Genes (61):
UOX, LGR4, COL18A1, PKD1, SLC2A9, ARHGDIA, XDH, SPP1, COL4A5, PPP3CA, CRH, RRM2B, LMNB2, NPHS2, DCTN1, UPK3A, ACE, GCNT2, TFAP2B, FAH, VEGFA, MAFB, PRMT1, BCL2, MPV17,
GFUS, GLIS2, LGMN, AR, COL4A4, REN, C1GALT1, ABCC6, CBX6, TGFB1, LARGE1, UNC93B1, SMAD3, BDKRB2, ADORA1, VIM, PTGS2, SLC47A1, PIK3C2A, GPR22, CD2AP, AGT, PTGIS, NEK8, XBP1,
ITGA1, EGFR, COL4A3, AQP11, UMOD, CCNI, NOS2, IKZF3, SLC12A1, SLC38A10, CYS1

Link: http://www.informatics.jax.org/searches/Phat.cgi?id=MP:0005553
